α-Conotoxin MII acetate
Homo sapiens, Probes & Drugs

Targets (5):
- CHRNB3 (cholinergic receptor nicotinic beta 3 subunit): cellular pActivity 9.4
- CHRNB2 (cholinergic receptor nicotinic beta 2 subunit): cellular pActivity 9.4
- CHRNA3 (cholinergic receptor nicotinic alpha 3 subunit): cellular pActivity 8.83
- CHRNA6 (cholinergic receptor nicotinic alpha 6 subunit): cellular pActivity 8.83
- CHRNB4 (cholinergic receptor nicotinic beta 4 subunit): cellular pActivity 8.83
